Disease: Motor speech disorder
Species: Homo sapiens
Database: DisGeNET, all sources
UMLS: C0454595
Class: Disease or Syndrome

Score below 0.1, mostly text-mined (8):
MPI MSD PMM2 PSD CND TMEM11 SPDEF FOXP2
